S-(hydroxymethyl)glutathione dehydrogenase (NADP+) activity
Mus musculus, Gene Ontology annotations

Catalysis of the reaction: S-(hydroxymethyl)glutathione + NADP+ = S-formylglutathione + NADPH + H+.

Identifier: GO:0106321
Parent terms: is a S-(hydroxymethyl)glutathione dehydrogenase [NAD(P)+] activity
Aspect: molecular function
Evidence codes: IEA electronic annotation; ISO sequence orthology; ISS sequence or structural similarity

Genes annotated directly (1):
- Adh5 (alcohol dehydrogenase 5 (class III), chi polypeptide): enables, ISS; IEA; ISO
